HMX1 (H6 family homeobox 1)
Homo sapiens, ChEA3 tissue library, adipose

Content: genes co-expressed with the factor in samples of this tissue

Co-expressed genes (300):
RP11-405F3.2, RP11-109F19.1, OFD1P15Y, TOMM22P3, AP000445.2, OR6C68, RP11-163O19.3, CTD-2267G17.2, MTND1P7, RP11-468N14.6, MTND4LP31, CDY5P, CDY9P, PCNAP3, RP1-31B8.1, NMNAT1P5, RPA2P1, MTND3P7, KLF8P1, RP11-736K12.1, ACTR3BP6, RP11-56P9.4, UGT2B25P, RP11-31K23.1, RPL12P22,
OR52Y1P, RP13-157F18.2, Z84721.4, RP11-163O19.16, AC010967.1, AJ239321.3, OR5M10, RP11-136H13.2, TSPY12P, FXYD6P3, RP11-453D16.1, OR5H2, MTND4LP17, CDY11P, AC097499.2, OR5BC1P, TRIM60P5Y, OR4A42P, MTND4LP18, MTND1P19, RP11-1217F2.20, OR7L1P, UBE2V1P4, RP11-812E19.5, RP11-72M10.2,
AGGF1P7, RP11-1267H10.3, RP11-432M8.1, RP11-719C20.1, IMMP1LP2, RP11-407A16.1, PCNPP2, OFD1P8Y, GSTA11P, RP11-348M3.6, RP11-496I2.7, OR52Z1, EIF1P5, RP11-754I20.1, OR5M1, APOBEC1, IGKV2D-10, CYCSP32, SAGE3P, MTATP6P14, OR52E4, APOOP1, RP11-646E18.3, OR5A2, CYCSP22,
IGHV3OR16-16, PLA2G2E, POTED, RP11-782E2.2, RP11-1E11.1, RP11-810K23.9, RP11-395G17.1, IGHV3OR16-10, RBMY1A3P, RP11-420H19.2, ECEL1P1, RP3-425C14.7, RP11-168P6.2, CTD-2132H18.5, MTCYBP8, PRM1, OR5H15, RP11-1324A7.2, MEAF6P1, RP11-19H6.1, RPL30P16, OR12D1, OR8G3, MTND1P31, PRAMEF29P,
RP11-521F1.1, DEFB129, RP11-697E23.1, IGKV2-10, RP11-382N13.4, FSHB, AKIRIN2P1, SLC9B1P2, RP1-142F18.2, AC009491.2, ST6GALNAC2P1, RP11-738O11.9, RP4-614C10.3, EIF4A1P3, RP11-360A9.3, RP11-419L9.1, RP11-111A24.1, OR2Y1, HOMER2P2, ELOCP30, IGFL1P2, SNRPGP20, RAB28P4, HLA-DQB3, MAGEB1,
FAM197Y4, AC073387.2, RP11-15D14.1, CH17-60O17.6, POU5F1P2, OR6C72P, RP11-163O19.11, OR10G5P, RP11-288D15.1, BORCS8P1, RP4-552O12.1, SLC2AXP1, RP11-684B20.1, MAPKAPK5P1, RP1-53C18.3, RP11-1118M6.2, OPN1MW2, CTD-2026D23.1, AC073135.4, RP11-72M10.7, SKP1P3, SIGLEC21P, APOOP4, DEFB121, RP11-361M10.4,
RP11-504E21.1, UGT1A13P, RP4-657M3.2, ABHD17AP8, RP11-192I24.1, RP3-393B19.1, OR10U1P, RPS14P7, AC073143.1, RP11-260A9.1, CST13P, COL11A2P1, MTCO3P28, CLUHP11, IGKV2D-18, ARL5AP1, OR8J2, RP11-656A10.1, AC092170.1, CH17-223I5.10, OR5M2P, OR4A10P, RP11-25D10.1, RP11-529O20.2, RP11-589C21.1,
TSPY25P, CYP46A4P, IGLVIV-53, RP11-593F5.1, RP11-292K15.1, OR5BS1, OR5J1P, OR10G9, RP11-180P8.5, AC109638.1, CTC-280C13.1, RP11-989E6.1, DMAC1P1, AP006288.1, RPL31P53, RP11-578F21.4, AC123900.2, RP11-101P17.14, RP11-642D6.1, RP11-640A1.4, RP13-650G11.1, RP11-541G7.4, MTCYBP9, LRRC34P2, CTD-2616J11.15,
MTND3P20, RP11-598D12.1, RP11-269M20.2, USP9YP23, RP11-545G3.2, OR5P3, RPS21P8, RP11-1236K1.11, RP11-393N21.1, OFD1P10Y, DRAXINP1, AC007967.2, RP11-174C7.3, HAUS8P1, IGKV3D-25, RP13-77O11.8, SSX15P, CH507-254M2.6, RNF138P2, IGLVIV-59, OR8K1, CTD-2197M16.1, XTBD1P1, AC171558.1, RP11-435I3.1,
RP11-153F5.2, RP11-1267H10.1, RP11-552J9.14, RP11-167P23.4, RP11-529A4.5, RP1-202I21.3, KATNBL1P1, HMGB3P19, RP11-359P18.5, E2F6P2, AC073465.2, SDR42E1P2, RP11-657G5.2, SMC4P1, OR5H5P, RP11-586K12.5, RP11-160C18.5, IGHD3-10, AC134915.1, LL22NC03-23C6.12, RP11-362M19.1, CDY1B, DEFB133, USP9YP34, CYP4F44P,
RP11-196D18.2, RP11-702L6.1, AC011998.4, RP5-1014O16.1, RP11-31H15.2, SIGLEC27P, DUX4L31, TIMM8BP1, RP11-529A4.15, RP11-107C10.1, RP3-378P9.1, MLECP1, OR11Q1P, WI2-88277B6.1, OR6C70, GUSBP12, OR5D13, RP11-812E19.12, OR5BM1P, OR10AK1P, RP11-160K17.1, RP3-433G13.1, RP11-703P11.1, AC068135.1, KRT19P6,
RP1-154J13.2, RP11-359P18.6, RP5-1128N12.2, SUMO2P5, RP11-229C3.4, OR8A3P, RP11-641A6.8, UBE2V1P7, CIR1P3, RP11-492L8.1, RP1-20N18.4, RP11-573C10.1, UBL5P3, AC009237.6, IGLVI-68, SMCO4P1, RP11-812E19.13, DLGAP5P1, RP11-10G15.4, GTF2IP22, AC004062.2, DEFB104A, DEFB114, RP11-45H22.2, IGHV7-27
